Organism: Mus musculus
Source: miEAA, miRPathDB WikiPathways mature

microRNAs (4):
mmu-miR-139-3p mmu-miR-878-3p mmu-miR-935 mmu-miR-423-3p

microRNA set: Electron Transport Chain
